microRNA set: muscular dystrophy
Species: Mus musculus
Database: miEAA, MNDR mature

microRNAs (2):
mmu-let-7e-5p, mmu-miR-98-5p
